Organism: Homo sapiens
Source: ChEA3 tissue library, retina
Content: genes co-expressed with the factor in samples of this tissue

Co-expressed genes (300):
KLF9, SERPINB1, CRYAB, DIRAS3, MYH14, CEBPD, IL20RA, CLU, SIGLEC1, F13A1, TOB1, IFITM3, BHLHE41, GNG7, MT1X, YBX3, TNFSF13, SDR16C5, TMEM176B, CPEB4, SOD3, MT1A, IGIP, EGLN3, ARID5A,
PHYHIP, RAI2, SERPING1, EDN3, RSPO4, IRF6, HSD11B1, CHI3L1, EFHD1, CXCL14, TMOD1, CRTAC1, HPGD, ITM2B, HGD, ALOX15B, CBLC, DEFB1, VAV3, TSHZ1, MAL, WBP2, TSC22D3, FMOD, NDNF,
AQP5, IL33, SYNM, NOL3, ATP6V1E1, SLC46A3, IFNGR1, UBAP1, ZBTB4, GALNT3, PLPP1, LYPD3, LAD1, SLC25A4, ST14, CEACAM4, IFITM2, CHI3L2, KIAA0040, TCEA3, SLC41A1, KRT27, ADIRF, APOD, SLC15A4,
IL13RA1, RHCG, PLA2G2A, IFITM1, TCEAL3, HCST, PEBP4, TC2N, HCAR2, BHLHE40, PRELP, AMPD3, CCL21, SPRYD3, NR3C2, PDLIM3, CRYBA2, KRT5, SLC2A3, OR7C1, KRT24, CLCA2, ABCA8, MMP10, GPR15LG,
MYOC, CSTA, HCAR3, CRYBB2, IGHV4-55, GJB2, TACSTD2, AZGP1, COL17A1, CRYBA1, PCP4, IGFBP5, CRYBA4, LYVE1, LGALS7, GNA15, EDNRB, ATP1A1, CD14, BFSP2, CES1, RARRES1, GSN, GPI, SASH1,
ANGPTL7, KRT12, UPK1B, CRYGS, CRYBB1, NCF4, STAT3, TMEM176A, EHF, BFSP1, AQP7P5, HS3ST6, RCAN2, CALML3, OSBPL1A, MPZL2, SLC13A4, DSP, C1QB, KRTDAP, SCEL, A2M, S100A14, FOXC1, S100A9,
WFS1, SH3BGR, ENPP4, PER1, IL1RN, AFF1, ADH7, PKP1, IGHV1-58, ITPKC, MIP, IQGAP2, C4B, MEGF9, NR1D1, PKIG, SORBS2, PCYOX1, ETNPPL, RETREG1, GJA8, BOC, RRAGD, IFNAR1, IDH3A,
CFB, GPX3, TGFBR3, FKBP5, CALML5, PLVAP, OTOP2, AEBP1, CRYBB3, WLS, DSG3, OVOL1, TMEM114, ARL8B, LSP1, PHYH, SPI1, HCG22, MMP3, DEPP1, KERA, GJA3, GJB6, TMEM100, CLCA4,
PDCD4, CYGB, GABARAPL1, SMARCA2, KRT14, SCNN1A, ENPP5, SAA1, RASAL1, CEACAM6, AL031664.1, DYNLT3, TFF3, KRT16P4, OAT, IGLV8-61, LGSN, LHPP, CBX7, FGFBP1, ACSS3, DSG1, GBP2, CH507-152C13.3, ASAH1,
APOBEC3A, PPP1R7, SLC60A1, COX7A1, DMRTA2, ESRP1, C4A, C1orf116, FBXW4, GAREM1, LGALS7B, TNXB, PRNP, EPAS1, CAMP, MARCO, EPDR1, FCN3, WNK2, KRT13, BCKDHA, ELANE, KRT3, TMEM167B, VAT1L,
FAM3D, IL6ST, S100B, S100A8, NXPH3, STK35, HSPA2, RAB7A, ZER1, TP63, ADIPOR1, C1QTNF1, UNC93A, CERS3, MIR1199, TRGC2, MS4A4A, CFAP36, MXRA7, TSPYL2, ADORA2BP1, MTIF3, HTRA1, WWP1, DNAJA4,
IGHV1-46, KLF5, LY6D, COL4A3, NEBL, ZMYND12, ISLR, PARM1, TBC1D10A, CRNN, LPL, VIT, SPRR2E, ATG13, PIP5K1B, FMO2, CTC-518B2.8, KDF1, IFI6, MTCL1, TMPRSS11D, FAM20A, PERP, LIM2, CREG1

Transcription factor: BCL6 (BCL6 transcription repressor)
